Organism: Homo sapiens
Source: ChEA3 tissue library, skin
Content: genes co-expressed with the factor in samples of this tissue

Co-expressed genes (300):
SPEM1 RBMY2QP NCAPD2 FKBP4 AMH TROAP TEAD4 RECQL4 TRBV5-8 CTC-756D1.1 CHTF18 CTD-2318O12.1 OR2W6P CBX3P4 SIGLEC22P SSRP1 TONSL RP11-551L14.7 KIF18B LMNB2 KIFC1 TACC3 PLK1 CCDC116 MCM5
SBK2 GNG13 CAMK2N2 GTSE1 MCIDAS CDCA5 ESPL1 MYBL2 NCAPH MDC1 CCHCR1 CFL1 PKN3 ZC3H18 RP13-685P2.7 TCF19 FANCA XPO6 C1QL1 FEN1 TEDC2 TPX2 PKMYT1 CENPO PRRC2A
LY6K NSD2 STIP1 TUBA1B NKX6-1 POLD1 ADIPOR2 ZAR1L NDOR1 TCOF1 DDX12P CDC45 ATN1 PA2G4 BEX1 CDC20 CDK4 CCDC86 KHSRP OVOL3 POLA2 MCM4 INPPL1 TK1 SF3B3
MCM2 TOMM40 MTHFD1 U2AF2 RACGAP1 LIG1 WDR62 GANAB EDC4 RP11-551L14.8 TRIP13 ATXN2L DNMT1 POLE DDX11 UBE2S TUBB CXXC1 ATAD2 CMTM1 SPEM2 INCENP LMNB1 E2F1 ASF1B
RAVER1 AP2M1 NUP188 EIF4G1 DYNC2I2 PROZ HIRA RANGAP1 PTMS C1QL4 NUP62 PRPF19 XPA MCM3 FANCG DTX3 HNRNPUL1 DEK SF3A1 SPAG5 TELO2 CEP55 RP4-740C4.5 UHRF1 MCM10
SPINDOC SNRNP200 SRRT ACD KIF4A CDT1 MKI67 CAD H2AX FBF1 TIMELESS CDC6 KLC2 PSMD2 SF1 CPSF7 NETO2 YWHAH SF3B2 ACTN4 CALM3 USP5 SAMD1 B4GALNT1 RP11-242D8.2
SETD1A DHFR PCBP2 RCC1 KIF20A SF3A2 PAQR4 IQGAP3 DOK3 TRIM28 PTGER4P2 PTBP1 CTB-60B18.6 BCL2L12 SPATA25 ZBTB12 CPT1B TUBA1C NOP2 SF3B4 XRCC6 PRKACA SART1 CDH24 FANCI
CIZ1 RP11-603B24.2 NUP93 AURKB TUBB4B PPM1G KIF22 KPNB1 CDCA3 RP11-56M3.1 NUDC INO80E PFAS VARS1 H2AC9P FLNA LL0XNC01-240C2.1 NAA40 EIF5A BOP1 NEMP1 PHF19 HGFAC TMEM201 ILF3
PES1 RBM14 MEN1 HCFC1 PSMD3 THOP1 DDX39A PHB1P4 PRC1 MAZ SACK1D AHCYP8 RP11-19N8.3 RPA1 SNRPB RTEL1 EWSR1 ITGA7 DBF4B TUBG1 SHCBP1 SNRPA TBC1D10B NONO PFN1
SUV39H1 HSD17B1P1 LRRC45 PSRC1 EFTUD2 PRR22 ALYREF CKAP5 HBD TSSK5P ERCC2 AC009336.19 SMC1A HDGF PPP2R5D SLC35E1P1 CBX1 CDCA8 GAL3ST2 MPP2 CEP131 CHKB-CPT1B LIME1 RNASEH2A TYMS
RNPS1 PPIL2 CCT2 CCT5 PLCB4 ARHGDIA PELP1 CHERP ACTG1 PAICS PARD6A MCM7 USP10 POLD3 CDRT15 GRWD1 LLGL1 PAK4 E2F4 ANLN RUVBL2 HNRNPL RNF40 ELAVL1 QRFPR
HASPIN BAG6 RBM10 SYMPK RRM2 HIRIP3 GNRH2 WBP11 VARS2 RP11-690I21.1 RFWD3 NEURL4 PRKCSH TMPOP2 MSH5-SAPCD1 ARHGAP33 BANF1 RANBP1 HSFX1 CCNA2 NUP85 PI4KA GS1-393G12.13 CHRM4 SMC4

Transcription factor: FOXM1 (forkhead box M1)
